Organism: Homo sapiens
Source: Harmonizome dataset GO Biological Process Annotations 2023
Set type: biological process
Association: gene-biological process associations from curated gene annotations
Measurement: association by literature curation

Genes (24):
ANKLE2, BANF1, BROX, CHMP1A, CHMP1B, CHMP2A, CHMP2B, CHMP3, CHMP4A, CHMP4C, CHMP5, CHMP6, CHMP7, NSFL1C, RCC1, REEP3, REEP4, SIRT2, SPAST, UBE2I, UBXN2A, UBXN2B, VPS4A, VPS4B

Set: nuclear membrane reassembly
The reformation of the nuclear envelope following its breakdown in the context of a normal process. (Gene Ontology, GO_0031468)
Link: http://amigo.geneontology.org/amigo/term/GO_0031468
